# GAUGUGG

Organism: Arabidopsis thaliana
Source: miEAA, miRBase Seed family mature

microRNAs (6):
ath-miR8167a, ath-miR8167b, ath-miR8167c, ath-miR8167d, ath-miR8167e, ath-miR8167f
